# BL2443 (RPL7)

Organism: Homo sapiens
Source: Harmonizome dataset NURSA Protein Complexes
Set type: protein complex
Association: protein-protein complex associations by identification of protein in complex recovered using IP-MS
Measurement: protein complex by immuno-precipitation followed by mass spectrometry

Genes (36):
- ACTB (actin beta)
- ACTC1 (actin alpha cardiac muscle 1)
- ADD1 (adducin 1)
- ADD3 (adducin 3)
- CCT4 (chaperonin containing TCP1 subunit 4)
- CUL2 (cullin 2)
- DDB1 (damage specific DNA binding protein 1)
- EEF1A2 (eukaryotic translation elongation factor 1 alpha 2)
- EEF1G (eukaryotic translation elongation factor 1 gamma)
- ELOC (elongin C)
- ENO1 (enolase 1)
- EPRS1 (glutamyl-prolyl-tRNA synthetase 1)
- GAPDH (glyceraldehyde-3-phosphate dehydrogenase)
- HNRNPD (heterogeneous nuclear ribonucleoprotein D)
- HNRNPU (heterogeneous nuclear ribonucleoprotein U)
- HSP90AB1 (heat shock protein 90 alpha family class B member 1)
- HSPA1B (heat shock protein family A (Hsp70) member 1B)
- HSPA5 (heat shock protein family A (Hsp70) member 5)
- HSPA6 (heat shock protein family A (Hsp70) member 6)
- HSPA8 (heat shock protein family A (Hsp70) member 8)
- KLHDC10 (kelch domain containing 10)
- LDHA (lactate dehydrogenase A)
- LOC284009 (uncharacterized LOC284009)
- NUP205 (nucleoporin 205)
- PCMT1 (protein-L-isoaspartate (D-aspartate) O-methyltransferase)
- PPIA (peptidylprolyl isomerase A)
- RBP7 (retinol binding protein 7)
- RPS27A (ribosomal protein S27a)
- SAFB (scaffold attachment factor B)
- STXBP6 (syntaxin binding protein 6)
- TKT (transketolase)
- TRIM24 (tripartite motif containing 24)
- TUBA1B (tubulin alpha 1b)
- TUBA3E (tubulin alpha 3e)
- TUBB (tubulin beta class I)
- XPO4 (exportin 4)
